Kinase: DAPK2 (death associated protein kinase 2)
Species: Homo sapiens
Database: KEA3, The Kinase Library library
Content: substrates predicted from peptide-array kinase motifs

Predicted substrates (830):
RASGRP2, TPGS1, PRKCA, PLXNB1, SCLT1, LURAP1, AEBP2, CDK13, TMEM131, TJP3, ELP2, WDFY3, HDAC4, GOLM2, ALS2, ZSWIM8, KIF13B, NHS, SIPA1L1, RGCC, PITPNM2, ZFP36L1, RAP1GAP, PHF24, SH2D3C,
MYH1, ESR1, SOS1, FRMD4B, KDM2B, PLIN1, GPR174, CHD1, PIK3CD, APOBEC3B, CPSF1, CABLES1, CNOT12, CDC25A, PATL1, NCBP1, PLPP7, PI4KB, CDK14, STAG2, PRKD3, ARHGAP31, SNX2, SACK1G, TPH2,
MPIG6B, GOLGA3, GLI2, KCNK9, LRRC41, TEX2, YWHAZ, ARID4A, KSR2, IRF2BPL, GON4L, HNRNPU, PRUNE2, FRAT1, GABRB3, PCNT, PHACTR4, CCDC86, DEPTOR, RASGRP3, MARK1, KCNH2, KLF5, CASP6, CCM2L,
ARHGAP39, PPP1R12C, KANK1, AURKB, CIC, EPS8L2, HDAC9, LYL1, EPS8L1, SHROOM3, WWC3, TOR4A, WDR43, PLXDC2, ADRB1, CDK18, CHKB, RPL15, RIPK1, SH3PXD2A, KIF23, KDM3B, LPIN3, PDE3B, NUFIP2,
TMEM237, TRIM3, SRGAP1, RALGAPA1, TMEM163, RNF157, BCL2L11, KIF16B, ATR, CHRND, CRYBG1, HIC1, UHRF1, PTPN12, CLASP1, TBC1D2, PROB1, IL1A, H4C12, NIBAN1, NCF1, ESR2, RECQL4, MCM3, KNL1,
UBE3A, SRCIN1, TRIM17, STARD13, CTBP1, PLPP6, FOXP1, WNK4, PPP1R11, IGF2R, INAVA, BCL9L, ARHGAP29, ABI3, ATF7, PRAM1, KCNJ2, GAB2, FHOD3, RBM8A, ATXN1, PRR14L, H4C15, DENND6A, PABIR1,
COL16A1, DSN1, CENPA, SARM1, DNPEP, FAM171A1, RBM15B, CFTR, PRKAG2, CCDC9, PBRM1, H4C2, DCAF10, BAHD1, PYGO2, PATJ, ALDOC, LAG3, SLC43A2, CLIC6, PPFIA3, PIANP, ATRX, IER2, RUBCN,
RAPGEF1, WDR81, P4HA1, CTR9, BTK, LRCH3, ETV5, TPH1, CHORDC1, RBM14, SSTR5, PLEKHO1, PHACTR2, ARHGAP21, BRSK2, ZNF609, FAM135A, DRD4, DDX41, TRA2A, MS4A1, NGEF, OSBPL5, WNK1, MCTP2,
CREBZF, VASP, SCN5A, CTDSPL2, RALGAPA2, SMN1, STARD8, TRPS1, SECISBP2L, KAT6A, PIP5K1C, ATF7-NPFF, PPP1R3A, DEF6, PPP1R1C, USP13, TNPO1, ZNF106, EOMES, KCNQ1, CRACR2B, SASH1, H4C4, EML3, CDKN1A,
DUS3L, ZNF212, AURKA, SMCHD1, SNAP25, DDX20, SNX4, DPYSL2, KLC4, MVD, CASP9, KIF14, MSANTD4, CDR2L, PHLDB1, AKAP17A, MICAL1, UBA1, SH2D5, PALM2AKAP2, WDR44, LIPE, NFATC4, MARK2, BRWD3,
GUCA1B, PPP1R1B, DYNC1LI1, GTF2I, DENND5B, GYS1, LEMD2, ARHGAP27, RND3, MCOLN1, MLPH, PPIP5K2, CEP85, CDK12, BOD1L1, SRF, MARK4, CSF2RB, REM1, PLCD3, PIKFYVE, UBR5, ITGB4, MSX1, ACTL8,
NFATC2, PLIN5, NIN, IMMT, AURKC, PFKFB2, PDE10A, SCAP, PRDM1, HBP1, KMT2C, SSH3, RIPOR2, CLK3, PDE8A, MTMR14, H4C1, MICALL1, GFPT1, NRIP1, TRPC6, AKAP12, MYO10, PCNX1, MDM2,
KRTCAP3, ZMYM4, RTKN, S1PR1, TNFRSF1A, PDE4D, CRYBG3, POLR2M, KLHDC7B, SUCO, APBB1IP, PDE8B, HUWE1, MARK3, EHBP1L1, PHF2, PRPF38B, OBSCN, PLK1, DSP, MINK1, PPHLN1, KIF2C, SRSF10, GOLGA8J,
CASKIN1, MYOM3, CGB5, CHERP, KCNJ16, ZCCHC17, PPFIBP1, GFPT2, ZNF318, EXO1, PLEKHA5, SETX, SETD5, ADRA1D, STK11, RAPGEF2, FRYL, SENP2, PRRT3, TWIST1, HLCS, TBC1D30, LLGL2, LRPAP1, LASP1,
CCDC88B, ZNF839, CGB8, ITPR1, BEST1, SCN7A, ZNF507, H4C14, SRSF2, TMEM40, SNIP1, MYO9B, PSMC6, AQP2, MEF2D, SYN1, CHD2, MEX3D, DVL2, ROCK2, PCM1, VTN, GNA13, SNX12, PARD3B,
SOX9, ZNF337, PABIR2, SHCBP1, PLCG2, OTOP3, LRP6, SENP7, MTHFD1, SGIP1, TNIK, ARHGAP20, SUN1, DLC1, PHF3, FLNB, BAG6, TERF1, GABRB1, RBM5, RASIP1, GP1BA, PLEC, TENT2, MYH15,
SCARF1, TSC22D2, FLNC, PLEKHA6, ABLIM3, CDC42EP1, STAR, MAST1, HMBOX1, CLDN5, AGAP2, TBC1D1, H4C9, CGNL1, PAWR, H4C8, TUSC2, HIPK2, RPL28, PSMA2, SP110, SAPCD2, MLXIPL, KCNN3, EEA1,
GABRB2, SMN2, NBEAL2, PRDX2, RPRD2, TTC14, APOBEC3G, CDK17, CLDN23, DGKZ, CUX1, KIAA1217, NUMA1, KCNAB1, NET1, KCTD5, TTN, MKI67, MYH8, HSP90AB1, PTPN14, BMP2K, BNIP3, GLI3, CLN3,
H4C3, GPR15, ATF1, FAM47A, PHRF1, TTK, WDR4, RASGRP1, GLI1, MYO3A, USP40, CAMSAP1, TNC, SART1, MYD88, RBM15, PIGB, KAT5, PARD3, ADRB2, ARHGAP23, SIK3, TMEM100, PANK2, SLC8B1,
SIAH1, ULK2, NHSL3, LIN9, NUDC, GTSE1, RIMS1, SALL3, PELI1, CCDC120, DLG5, NEO1, ATP1A1, RRAD, ANO6, MPRIP, DGUOK, RIMS2, XAF1, SRCAP, MAP7D1, GAS2L1, GOLGA8K, P3H3, HEATR3,
CDCA2, CACNA1C, TRPV1, PLEKHG2, RASAL2, OSBPL10, KIF4A, PRPF40A, GRN, GATA3, FLNA, RNF111, PPP2R5D, PKD2, UACA, PLEKHA3, SRRM2, SLC6A15, COPRS, ARID4B, ACIN1, PRDM2, GOLGA8M, FKBP15, MAST2,
TAF15, SYT17, AMIGO1, WBP1, SLC3A2, ULK1, EMD, H4C11, MCM5, ATOSB, PHC3, AANAT, RAPGEF6, ARHGAP9, KCNAB2, EPB41L3, BRPF1, THOC5, OSBPL11, SAFB2, RNF31, CENPC, SRMS, SETD1A, JMY,
FBXO41, MAP4K1, PHETA1, ZFYVE19, SEC23A, PPP1R12B, QARS1, WDR62, EIF4B, RNF223, BORCS6, SLX9, DMXL1, DNTTIP1, STK24, JMJD6, ASPM, NCOR2, GPATCH2, HASPIN, SEPTIN1, AHNAK, POLR3C, KLC2, MAP4K4,
GOLGA8T, IRS1, KCNK3, ARHGEF5, CP, ZNF691, RELA, SUN2, KIF2A, NEBL, MRPL17, KCNK2, DGAT1, MAP3K2, GRAP2, PDE4DIP, YJU2B, PPM1D, CDC27, ATG2A, MCF2L, TSPYL2, ZC3H11A, H4C5, RARG,
RSBN1, EPS8, TRPC3, KIAA1671, LIMK2, GAS7, PFKFB3, DOCK7, GOLGA8H, MTUS1, EMSY, MEPCE, SNX1, MPHOSPH8, CDX1, INVS, SMARCB1, CARD11, SNX3, RIF1, YWHAB, AICDA, FXYD1, PRKD1, STK11IP,
RUNDC3A, HSPB6, MTMR3, NAB1, SYMPK, KIDINS220, CDKN1B, RPSA, TTC39B, ZNF512B, REM2, ALPK3, LDB3, IRF2BP2, CCAR2, NIFK, BICDL2, DDA1, KMT2A, LTF, DMXL2, STRADA, GATA4, PDE11A, BRCA1,
CDK16, DUOX1, MUC16, CDC25B, NLGN2, PML, CDC42BPA, NPAT, GCOM1, JPH1, SH3BP2, LYAR, RARA, PDZD2, BRWD1, GRK7, TERF2IP, SETD2, ATL2, DENND5A, RAF1, OFD1, IRS2, RGS12, MRM2,
NCOR1, PPP1R12A, CGB3, ARHGEF26, WRNIP1, MYO1F, FGD1, NAV1, GRWD1, MYO1E, RCSD1, HEXD, DAPK3, SLC12A5, LRRFIP1, DMAP1, ASH1L, KMT2B, SLA2, KCNJ13, RBL2, SPN, RIMS3, SRRM1, UBE2O,
CAMKK1, NFKB1, CIT, RASSF1, ATP11C, ZFR, RTN4, MIDEAS, IER3, CYS1, LYST, SLC4A2, SSH1, MORC3, FNBP1L, SACK1H, MAPKAP1, INCENP, ARHGEF38, CEP128, HSD17B11, RUFY1, H4C6, ZC3HAV1, ORAI1,
MPZ, GRIN1, KSR1, MAP3K11, MALT1, EIF4EBP2, TNNI3, RPS6, ZC3H11B, ZFP91, PIGX, BEGAIN, ZBTB44, ETV1, SORBS2, RASAL3, FNIP1, DEPDC5, HDAC5, MAST4, H4C13, YWHAG, EYA1, PRR36, CDCA7,
PPP2R5C, PPP1R1A, SAV1, PDE3A, MATR3, ZNF687, ZFP36L2, TAGAP, KCNN2, SON, ING5, MYH2, SNPH, PLD1, ZZZ3, ARHGAP11A, NELFA, FNBP1, PRKDC, ALKBH5, SLC18B1, SBSPON, ADGRG7, TRA2B, CEP170,
MTMR10, SPEG, ZNF518A, PDLIM4, CAD, ANKRD34A, MYO18A, CAAP1, SCAF1, PDLIM5, ARHGAP17, ZFC3H1, ARHGEF17, MARCHF7, PAK4, MICAL3, TBX21, NEDD4, MRPL34, RACGAP1, EXOC3L4, MAP2, RYR2, RASSF4, GRID2IP,
ERBB2, MAP7D3, MEX3C, FOXP4, RABEP1, LMOD1, GHDC, RPL34, FMNL1, SYNE2, SHROOM4, HPS5, NEK4, PRICKLE3, ARHGAP28, SAFB, ANKRD33B, STMN2, ARHGEF7, BAHCC1, RBM12B, IRAG1, FHDC1, EPSTI1, DESI1,
SP100, EI24, KCTD8, SIK2, PRKD2
